GO term: acyl-CoA metabolic process
Species: Escherichia coli K-12
Database: Gene Ontology annotations
Description: The chemical reactions and pathways involving acyl-CoA, any derivative of coenzyme A in which the sulfhydryl group is in thiolester linkage with an acyl group.
Identifier: GO:0006637
Synonyms: acyl-CoA metabolism
Parent terms: is a nucleoside phosphate metabolic process; is a sulfur compound metabolic process; is a purine-containing compound metabolic process
Child terms with annotated genes: acetyl-CoA metabolic process (8); succinyl-CoA metabolic process (1); fatty-acyl-CoA metabolic process (1); acyl-CoA biosynthetic process (8); malonyl-CoA metabolic process (4)
Aspect: biological process
Evidence codes: IBA biological aspect of ancestor; IDA direct assay; IEA electronic annotation

Genes annotated directly (3):
- fadD (long-chain-fatty-acid--CoA ligase): acts upstream of or within, IDA PMID:7016858
- tesB (acyl-CoA thioesterase II): involved in, IEA; IBA
- yciA (acyl-CoA thioesterase YciA): involved in, IBA

Further genes annotated to more specific terms (14):
- accA (acetyl-CoA carboxyltransferase subunit alpha)
- accB (biotin carboxyl carrier protein)
- accC (biotin carboxylase)
- accD (acetyl-CoA carboxyltransferase subunit beta)
- aceF (pyruvate dehydrogenase E2 subunit)
- ackA (acetate kinase)
- acs (acetyl-CoA synthetase (AMP-forming))
- citD (citrate lyase acyl carrier protein)
- citE (citrate lyase beta subunit)
- citF (citrate lyase alpha subunit)
- pta (phosphate acetyltransferase)
- scpA (methylmalonyl-CoA mutase)
- scpC (propionyl-CoA:succinate CoA transferase)
- sucC (succinyl-CoA synthetase subunit beta)
